Organism: Homo sapiens
Source: MSigDB 2026.2.Hs, Human Phenotype Ontology

Members (19):
- UBAP1 (ubiquitin associated protein 1)
- PDYN (prodynorphin)
- TGM6 (transglutaminase 6)
- MFN2 (mitofusin 2)
- ATXN3 (ataxin 3)
- EEF2 (eukaryotic translation elongation factor 2)
- ATXN8 (ataxin 8)
- EEFSEC (eukaryotic elongation factor, selenocysteine-tRNA specific)
- TPP1 (tripeptidyl peptidase 1)
- ANO10 (anoctamin 10)
- ITPR1 (inositol 1,4,5-trisphosphate receptor type 1)
- SCYL1 (SCY1 like pseudokinase 1)
- ATXN1 (ataxin 1)
- SPTBN2 (spectrin beta, non-erythrocytic 2)
- ATXN8OS (ATXN8 opposite strand lncRNA)
- PEX10 (peroxisomal biogenesis factor 10)
- ATXN2 (ataxin 2)
- AFG3L2 (AFG3 like matrix AAA peptidase subunit 2)
- MRE11 (MRE11 double strand break repair nuclease)

Gene set: HP_DYSMETRIC_SACCADES
Dysmetric saccades. The controller signal for saccadic eye movements has two components: the pulse that moves the eye rapidly from one point to the next, and the step that holds the eye in the new position. When both the pulse and the step are not the correct size, a dysmetric refixation eye movement results. [https://orcid.org/0000-0002-0736-9199, PMID:572501]
Exact source: HP:0000641
